eating behavior (GO:0042755)
Mus musculus, miEAA, GO Annotations indirect mature

microRNAs (52):
- mmu-miR-19b-3p
- mmu-miR-181a-5p
- mmu-miR-320-3p
- mmu-miR-125a-5p
- mmu-miR-24-3p
- mmu-miR-297a-5p
- mmu-miR-30e-5p
- mmu-miR-495-3p
- mmu-miR-376b-3p
- mmu-miR-882
- mmu-miR-125b-5p
- mmu-miR-1192
- mmu-miR-93-5p
- mmu-miR-20a-5p
- mmu-miR-466n-5p
- mmu-miR-378a-3p
- mmu-miR-135a-5p
- mmu-miR-466d-5p
- mmu-miR-329-3p
- mmu-miR-340-5p
- mmu-miR-466i-5p
- mmu-miR-181b-5p
- mmu-miR-106a-5p
- mmu-miR-301b-3p
- mmu-miR-466h-5p
- mmu-miR-339-3p
- mmu-miR-466l-5p
- mmu-miR-1187
- mmu-let-7b-5p
- mmu-miR-3473a
- mmu-miR-466m-5p
- mmu-miR-3087-3p
- mmu-miR-223-3p
- mmu-miR-106b-5p
- mmu-miR-17-5p
- mmu-miR-135b-5p
- mmu-miR-3470b
- mmu-miR-466a-5p
- mmu-miR-3097-3p
- mmu-miR-185-5p
- mmu-miR-717
- mmu-miR-466p-5p
- mmu-miR-466j
- mmu-miR-669m-5p
- mmu-miR-34b-5p
- mmu-miR-466e-5p
- mmu-miR-124-3p
- mmu-miR-362-3p
- mmu-miR-466k
- mmu-miR-3062-5p
- mmu-miR-3473b
- mmu-miR-425-5p
